# neuronopathy, distal hereditary motor, type 7A

Organism: Homo sapiens
Source: GenCC gene-disease validity submissions

Genes (1):
- SLC5A7 (solute carrier family 5 member 7): moderate (autosomal dominant, Ambry Genetics); moderate (autosomal dominant, ClinGen) PMID:15173594 PMID:23132865; strong (autosomal dominant, Labcorp Genetics (formerly Invitae)) PMID:23141292 PMID:26786006; strong (autosomal dominant, PanelApp Australia) PMID:15173594 PMID:23141292; 1 more

Identifier: MONDO:0008024
